# negative regulation of glomerulus development (GO:0090194)

Organism: Homo sapiens
Source: miEAA, GO Annotations indirect mature

microRNAs (1):
- hsa-let-7i-5p
